Gene set: Lumbar_spine
Species: Homo sapiens
Database: Enrichr library Jensen TISSUES
Set type: genes or proteins expressed in a tissue or cell type
Resource: http://tissues.jensenlab.org/

Genes (57):
- ACP5 (acid phosphatase 5, tartrate resistant)
- ADCY10 (adenylate cyclase 10)
- ADIPOQ (adiponectin, C1Q and collagen domain containing)
- AKAP11 (A-kinase anchoring protein 11)
- ALB (albumin)
- ATRN (attractin)
- BGLAP (bone gamma-carboxyglutamate protein)
- BMP2 (bone morphogenetic protein 2)
- CALCA (calcitonin related polypeptide alpha)
- CALCR (calcitonin receptor)
- CASR (calcium sensing receptor)
- CCDC170 (coiled-coil domain containing 170)
- CCDC27 (coiled-coil domain containing 27)
- COL1A1 (collagen type I alpha 1 chain)
- COL6A1 (collagen type VI alpha 1 chain)
- CRP (C-reactive protein)
- CTSK (cathepsin K)
- CYP19A1 (cytochrome P450 family 19 subfamily A member 1)
- CYP27A1 (cytochrome P450 family 27 subfamily A member 1)
- DKK1 (dickkopf Wnt signaling pathway inhibitor 1)
- DPYD (dihydropyrimidine dehydrogenase)
- ESR1 (estrogen receptor 1)
- FGF23 (fibroblast growth factor 23)
- FN1 (fibronectin 1)
- GCM2 (GCM transcription factor 2)
- GET4 (guided entry of tail-anchored proteins factor 4)
- HBB (hemoglobin subunit beta)
- IDH1 (isocitrate dehydrogenase (NADP(+)) 1)
- IDH2 (isocitrate dehydrogenase (NADP(+)) 2)
- IGF1 (insulin like growth factor 1)
- IGFBP3 (insulin like growth factor binding protein 3)
- IL6 (interleukin 6)
- INS (insulin)
- IVD (isovaleryl-CoA dehydrogenase)
- LEP (leptin)
- LRP5 (LDL receptor related protein 5)
- MIMS1 (mitochondrial inner membrane structural 1)
- MRAP (melanocortin 2 receptor accessory protein)
- PAX5 (paired box 5)
- PTH (parathyroid hormone)
- RAP1B (RAP1B, member of RAS oncogene family)
- RPL24 (ribosomal protein L24)
- RPL34 (ribosomal protein L34)
- SAMHD1 (SAM and HD domain containing deoxynucleoside triphosphate triphosphohydrolase 1)
- SEM1 (SEM1 26S proteasome subunit)
- SHBG (sex hormone binding globulin)
- SLC51A (solute carrier family 51 member A)
- SOST (sclerostin)
- SULT2A1 (sulfotransferase family 2A member 1)
- TAF8 (TATA-box binding protein associated factor 8)
- TNFRSF11B (TNF receptor superfamily member 11b)
- TNFSF11 (TNF superfamily member 11)
- TWIST1 (twist family bHLH transcription factor 1)
- VDR (vitamin D receptor)
- XYLT2 (xylosyltransferase 2)
- ZBTB40 (zinc finger and BTB domain containing 40)
- ZNF592 (zinc finger protein 592)
